microRNA set: GO0070403 nadposi binding
Species: Homo sapiens
Database: miEAA, miRWalk GO mature

microRNAs (31):
hsa-let-7c-5p, hsa-miR-1-3p, hsa-miR-103a-3p, hsa-miR-124-3p, hsa-miR-128-3p, hsa-miR-132-3p, hsa-miR-138-5p, hsa-miR-148b-3p, hsa-miR-151a-3p, hsa-miR-16-5p, hsa-miR-181a-5p, hsa-miR-181b-5p, hsa-miR-181c-5p, hsa-miR-185-5p, hsa-miR-192-5p, hsa-miR-193b-3p, hsa-miR-199a-5p, hsa-miR-215-5p, hsa-miR-216a-5p, hsa-miR-217-5p, hsa-miR-26b-5p, hsa-miR-331-3p, hsa-miR-335-5p, hsa-miR-34a-5p, hsa-miR-449a,
hsa-miR-449b-5p, hsa-miR-7-5p, hsa-miR-877-5p, hsa-miR-9-5p, hsa-miR-93-3p, hsa-miR-99a-5p
